propionic acidemia
Drosophila melanogaster, Alliance of Genome Resources disease annotations

An organic acidemia that involes a nonfunctional propionyl CoA carboxylase affecting conversion of amino acids and fats into sugar for energy.

Identifier: DOID:14701
Synonyms: hyperglycinemia with ketoacidosis and leukopenia; ketotic glycinemia; ketotic glycinemias; ketotic hyperglycinemia; ketotic hyperglycinemias; ketotic II glycinemia
Parent terms: is a organic acidemia; is a amino acid metabolic disorder
Evidence codes: IEA electronic annotation

Associated genes (1):
- GlcAT-P (Glucuronyltransferase P): implicated via orthology, IEA based on glct-3 (Cel)
